# IL sheath cell

Organism: Caenorhabditis elegans
Source: WormBase anatomy annotations
Further genes annotated only to more specific terms: 675

inner labial sheath cell.

Genes expressed here: enriched, WBPaper00061340 (298):
aat-3, acl-11, aff-1, aqp-2, aqp-6, atn-1, B0198.3, B0228.1, B0353.1, B0395.3, bah-1, bam-2, bed-3, blmp-1, C01G10.15, C01G10.4, C02F12.8, C05B5.4, C05D9.4, C06E7.4, C07A9.13, C07A9.5, C07G1.15, C09F12.2, C11H1.7,
C13G3.1, C14A4.13, C14H10.2, C17G1.5, C24H10.3, C29E4.15, C29F7.3, C32B5.18, C32B5.6, C33D9.13, C33D9.6, C34C12.6, C46H3.2, C47F8.1, C48B4.13, C54D10.10, cal-5, cdh-1, cdh-3, ced-6, ceh-30, ceh-31, ceh-43, ceh-8, cepr-104.2,
chdp-1, chtl-1, clc-2, clc-5, clc-7, clc-8, clec-266, clp-10, coh-1, col-150, col-98, cpg-20, cpn-1, crb-1, cutl-16, cutl-20, cutl-21, cutl-23, cutl-24, cutl-28, cutl-29, cutl-3, cutl-9, cyk-1, cyp-33A1,
cyp-43A1, D1046.16, dap-1, ddo-3, dep-1, dhs-27, dis-3, dlg-1, dpy-10, dre-1, egl-1, egl-18, egl-26, egl-38, elt-6, ethe-1, exc-7, F07C6.4, F13A2.10, F13E9.11, F15B9.11, F21A3.3, F21D5.9, F21G4.1, F23F1.4,
F32D1.3, F34H10.3, F35D2.3, F36A2.10, F48C5.2, F48G7.4, F49C5.12, F49F1.7, F52C9.5, F53A10.2, F53A2.1, F56C11.5, F56C4.1, F57F5.3, F58H1.5, F59B2.8, F59E11.7, F59F5.7, fah-1, fbxb-101, fbxb-2, fbxb-56, fbxb-7, fbxc-40, fbxo-11.2,
fhod-1, fkb-7, fkh-6, flp-15, gadr-5, gcy-22, gfi-2, glam-5, gln-6, gly-6, gpx-3, gpx-5, gtnt-51, hbl-1, hhat-2, hil-7, hlh-16, hmbx-1, hmr-1, hot-6, hrg-1, hst-3.1, idpp-15, ifbp-1, igcm-1,
igcm-3, inx-12, inx-13, inx-5, K02E10.6, K08E5.5, K12G11.6, kel-8, kup-1, kvs-2, lat-1, let-413, lgl-1, lim-7, lin-26, lin-33, lin-42, lir-1, lit-1, lpr-3, lpr-6, lron-11, M01H9.5, mab-20, mab-31,
magi-1, magu-2, magu-3, mdss-1, mec-8, meg-4, memo-1, mes-1, mex-3, mls-2, msa-1, mua-3, myrf-1, nape-2, ncx-3, ndg-4, nhr-11, nhr-154, nhr-221, nhr-23, nhr-25, nhr-35, nlg-1, nrf-6, nrfl-1,
nssp-35, nsy-4, ntl-2.2, pac-1, par-1, par-3, pdi-2, peb-1, phlp-2, prkl-1, pros-1, ptr-15, ptr-22, ptr-9, R03H10.2, R05D3.9, R05G6.10, R07D5.2, R09A8.5, R11G1.2, R11G1.7, R12C12.5, ral-1, ras-1, rig-4,
sax-3, scly-1, set-15, set-20, shn-1, skat-1, skpo-3, skr-21, slt-1, sox-2, spi-1, spig-17, spp-24, spr-1, srlf-31, srx-76, sssh-1, sym-2, T01D3.3, T02E1.8, T02G5.14, T03D8.6, T04F8.9, T04G9.4, T07A5.1,
T09B9.1, T10B10.8, T19A6.1, T23B3.2, T23F11.4, ten-1, tol-1, tth-1, txbp-3, ugt-50, ugt-59, uig-1, unc-129, unc-39, vab-1, vab-3, vav-1, ver-3, W03G11.4, W04A8.4, W08A12.3, wrk-1, Y105C5A.1268, Y105E8A.1, Y110A2AL.4,
Y11D7A.3, Y22D7AL.6, Y37A1A.4, Y38H6A.5, Y40A1A.3, Y41D4A.3, Y43F4A.1, Y50D7A.10, Y50E8A.1, Y51A2A.16, Y51A2D.21, Y52B11A.12, Y52B11A.20, Y65A5A.1, Y71A12B.15, ZC443.4, ZC449.5, zig-10, zig-8, ZK512.1, ZK856.7, zmp-5, ztf-29

Identifier: WBbt:0008412
Parent terms: is a neuronal sheath cell
Child terms with annotated genes: ILshVR (480); ILshVL (299); ILshR (299); ILshL (300); ILshDR (299); ILshDL (630)
